Organism: Mus musculus
Source: Gene Ontology annotations
Aspect: biological process
Evidence codes: IBA biological aspect of ancestor; IGI genetic interaction; IMP mutant phenotype

Genes annotated directly (6):
- Pax6 (paired box 6): acts upstream of or within, IMP (occurs in telencephalon; results in commitment to CNS neuron (sensu Vertebrata)) PMID:11124115
- Fezf2 (Fez family zinc finger 2): acts upstream of or within, IMP (occurs in cortical layer V; results in commitment to CNS neuron (sensu Vertebrata)) PMID:21338885
- Gata2 (GATA binding protein 2): acts upstream of or within, IMP (occurs in diencephalon) PMID:22991444
- Ascl1 (achaete-scute family bHLH transcription factor 1): acts upstream of or within, IMP (occurs in diencephalon) PMID:22991444
- Tbr1 (T-box brain transcription factor 1): acts upstream of or within, IGI with Satb2 (results in commitment to cerebral cortex neuron) PMID:23144223 | involved in, IBA
- Bcl11b (B cell leukemia/lymphoma 11B): acts upstream of or within, IGI with Satb2 PMID:23144223

GO term: commitment of neuronal cell to specific neuron type in forebrain
The commitment of neuronal precursor cells to become specialized types of neurons in the forebrain.
Identifier: GO:0021902
Parent terms: is a forebrain neuron fate commitment
